F10
Mus musculus, miEAA, miRTarBase mature

microRNAs (9):
mmu-miR-712-5p mmu-miR-3087-3p mmu-miR-129-1-3p mmu-miR-3085-3p mmu-miR-5101 mmu-miR-3470b mmu-miR-3064-5p mmu-miR-129-2-3p mmu-miR-1905
